# PMC6591464-Table 4.xlsx-Sheet 1-Non-AIRE Regulated Genes Random Set 1 AIRE

Organism: Homo sapiens
Source: Enrichr library Rummagene transcription factors
Set type: gene sets mined from supplementary tables of open-access papers
Resource: https://rummagene.com/

Genes (197):
FAM168B, AMPD1, KDM7A, FOXM1, OXA1L, C1QTNF9, HLA-DOA, MLLT10, RASSF8, KBTBD11, LRRC39, POLH, BRPF3, CEACAM6, TRIM67, MMP16, KLHL9, HSD17B11, POGK, PF4, MZF1, CCSAP, SYT2, ZNF521, MARCHF6,
CEP192, AAR2, COPRS, CHPF2, SCAMP1, FMN2, RPL36A, NISCH, UBQLN3, PANX3, CIRSR, UBE2W, IFT38, PSG7, GSS, ZDHHC21, DRC5, TMEM254, BBLN, EXOSC3, SHCBP1L, ACADVL, IL17RE, GTF2A2, PITX1,
SLC41A3, RSPH9, H2AC8, TAGLN2, TRMT61A, TMEM109, HAUS2, UPK2, PARP3, THOC6, KHDRBS1, TLR6, TLE6, FAM229B, NDUFA7, PF4V1, BRF1, PLEKHO1, MMP25, KLHDC7B, F13A1, UST, H2AC4, DENND2C, IQGAP3,
C1QTNF9B, UTP6, RAPGEF3, CDS1, CNRIP1, SAMD10, TMEM123, RICTOR, GRM2, STOML1, SDHC, ZHX1, S100A2, OTUB2, CD101, EPB41L4B, TXLNA, PEX6, RPL35A, CEACAM7, CLCNKA, EFR3B, SRPK3, NUDT1, TUFM,
ZFPM2, HPX, CACTIN, IKZF5, CEACAM1, CRISPLD1, PPP6R2, ZNF704, DPYD, FAM181B, DOLK, GPNMB, ITPR3, RSRC2, PHF8, ZNF532, FETUB, RTN4RL1, CDK15, CEP68, SLC27A5, ZC3H12C, EIF4G2, RNF125, SLC17A7,
COX5B, TGM5, CNR1, CEACAM5, MYO5A, ZNF569, HOXA10, ARID5A, ACACB, ZFAND1, ST6GALNAC5, NIBAN2, LRRC3, TIRAP, MED25, CBS, FGD5, ST3GAL3, SMPD3, IPCEF1, PGM1, ANXA1, KCNA5, GTPBP3, IRAG1,
CNIH3, TGFBI, PSG9, PSG3, PSG8, HLX, PSG6, ABHD14A, SFXN5, ARHGEF10, EGLN2, CPNE6, PSG4, CALY, KCNN1, ST3GAL5, CAV2, RNF207, ANKS1B, IGSF9, NEDD1, ATP1B3, NALCN, RAPGEFL1, MCFD2,
AGXT2, LYN, TMEM119, TSSK1B, B4GALT1, CAMSAP3, DDX43, B3GAT1, BAG2, PSG1, TULP4, SLC35A2, SLC6A3, TSSK1A, RAD18, ZNF414, THEM4, VPS4A, CLCNKB, TRANK1, SYNE1, RDH10

Study: PMC6591464
